Isfahan virus: curated Gene Ontology annotations
Source: UniProt-GOA
Evidence codes: IPI physical interaction; ISS sequence or structural similarity

GTPase activity (molecular function, GO:0003924)
- L (RNA-directed RNA polymerase L): enables, ISS

protein binding (molecular function, GO:0005515)
- M (Matrix protein): enables, IPI with UniProtKB:Q96J02 PMID:37100772

negative stranded viral RNA replication (biological process, GO:0039689)
- L: involved in, ISS

host cell cytoplasm (cellular component, GO:0030430)
- M: located in, ISS
- P (Phosphoprotein): located in, ISS
- N (Nucleoprotein): located in, ISS
- L: located in, ISS

host cell endomembrane system (cellular component, GO:0033645)
- M: located in, ISS

host cell membrane (cellular component, GO:0033644)
- G (Glycoprotein): located in, ISS

host cell nuclear membrane (cellular component, GO:0044200)
- M: located in, ISS

host cell nucleus (cellular component, GO:0042025)
- M: located in, ISS

virion membrane (cellular component, GO:0055036)
- G: located in, ISS
